# regulation of SMAD protein signal transduction (GO:0060390)

Organism: Mus musculus
Source: miEAA, GO Annotations indirect mature

microRNAs (13):
mmu-miR-383-5p, mmu-miR-26a-5p, mmu-miR-297a-5p, mmu-miR-344e-3p, mmu-miR-130b-3p, mmu-miR-344d-3p, mmu-miR-677-5p, mmu-miR-149-5p, mmu-miR-410-3p, mmu-miR-29b-2-5p, mmu-miR-144-3p, mmu-miR-324-3p, mmu-miR-181b-5p
